# response to zinc ion (GO:0010043)

Organism: Caenorhabditis elegans
Source: WormEnrichr library GO Biological Process AutoRIF
Set type: genes linked to the term through PubMed papers that mention both

Genes (17):
- cdf-1 (Cation diffusion facilitator family protein 1;Zinc transporter 1)
- cdf-2 (Cation efflux protein cytoplasmic domain-containing protein)
- ced-13 (uncharacterized protein)
- ced-9 (Apoptosis regulator ced-9)
- egl-1 (Programmed cell death activator egl-1)
- egl-38 (Paired box protein 5 homolog)
- hsp-16.2 (Heat shock protein hsp-16.2;SHSP domain-containing protein)
- hsp-60 (Chaperonin homolog Hsp-60, mitochondrial;Heat shock protein 60)
- lim-7 (LIM/homeobox protein lim-7)
- lin-35 (Retinoblastoma-like protein homolog lin-35)
- pam-1 (Puromycin-sensitive aminopeptidase)
- prdx-2 (Peroxiredoxin prdx-2)
- sir-2.1 (NAD-dependent protein deacetylase sir-2.1)
- skn-1 (BZIP domain-containing protein;Protein skinhead-1)
- sod-1 (Superoxide dismutase)
- sur-6 (Serine/threonine-protein phosphatase 2A regulatory subunit sur-6)
- sur-7 (SUppressor of activated let-60 Ras)
